Porcine rotavirus serotype 5/strain OSU: curated Gene Ontology annotations
Source: UniProt-GOA
Evidence codes: IPI physical interaction

protein binding (molecular function, GO:0005515)
- Q84940 (Non-structural protein 1): enables, IPI with UniProtKB:O95786 PMID:22152002
